Organism: Bos taurus
Source: Gene Ontology annotations
Aspect: biological process
Evidence codes: IBA biological aspect of ancestor; IEA electronic annotation; ISS sequence or structural similarity

Genes annotated directly (5):
- BLOC1S2 (biogenesis of lysosomal organelles complex 1 subunit 2): involved in, IEA
- BNIP3 (BCL2 interacting protein 3): involved in, ISS
- RHOT1 (ras homolog family member T1): involved in, ISS; IBA
- RHOT2 (ras homolog family member T2): involved in, ISS; IBA
- VDAC2 (voltage dependent anion channel 2): involved in, ISS; IEA

GO term: mitochondrial outer membrane permeabilization
The process by which the mitochondrial outer membrane becomes permeable to the passing of proteins and other molecules from the intermembrane space to the cytosol as part of the apoptotic signaling pathway.
Identifier: GO:0097345
Synonyms: mitochondrion outer membrane permeabilization; MOMP
Parent terms: is a positive regulation of mitochondrial membrane permeability involved in apoptotic process; part of apoptotic signaling pathway
